Organism: Homo sapiens
Source: Enrichr
Each entry lists genes annotated to a Gene Ontology biological process.

Positive Regulation of Protein Monoubiquitination (GO:1902527): BIRC2, FANCM, PDCD6, PEF1, UBB
Positive Regulation of Protein Neddylation (GO:2000436): DCUN1D1, DCUN1D2, DCUN1D3, DCUN1D4, DCUN1D5
Glycolipid Transport (GO:0046836): CLN3, CPTP, NPC2, PLTP, PSAP, RFT1
Reg of Membrane Repolarization During Ventricular Cardiac Muscle Cell Action Potential (GO:1905024): CASQ2, KCNE3, NOS1, NOS1AP, RNF207
U4 snRNA 3'-End Processing (GO:0034475): EXOSC2, EXOSC3, EXOSC4, EXOSC5, EXOSC6, EXOSC7, EXOSC8, EXOSC9
Maintenance of DNA Repeat Elements (GO:0043570): AXIN2, MSH2, MSH3, MSH6, RMI2, TCF7L2
Positive Regulation of Receptor Catabolic Process (GO:2000646): ABCA2, APOE, DTX3L, HAMP, ITCH, LAPTM5, PCSK9, PTPN1
Clvg in ITS2 Bwn 5.8S rRNA and LSU-rRNA of Tricistronic rRNA Trans (GO:0000448): LAS1L, MDN1, NOL9, PELP1, RPL37, SENP3, TEX10, WDR18
Dendritic Spine Maintenance (GO:0097062): FYN, IGF1R, INSR, ITGA3, MTMR2, PICK1, PRNP, TREM2
Positive Regulation of Skeletal Muscle Fiber Development (GO:0048743): LMOD3, MYF5, MYF6, MYOD1, MYOG
Positive Regulation of Skeletal Muscle Tissue Regeneration (GO:0043415): CAPN3, CD36, IGF1, MAPK1, SOX15
Vocal Learning (GO:0042297): CNTNAP2, HTT, NRXN1, NRXN2, SHANK3, STRA6
Positive Regulation of Sodium Ion Transmembrane Transporter Activity (GO:2000651): ACTN4, CHP1, FGF13, SCN1B, TESC, WNK2, WNK3
Purinergic Nucleotide Receptor Signaling Pathway (GO:0035590): ADORA1, ANO6, CTSG, P2RX4, P2RX7, P2RY1, P2RY2
Positive Regulation of Steroid Biosynthetic Process (GO:0010893): ADM, CGA, FSHB, IFNG, NR1D1, STAR, STARD4, TNF
Positive Regulation of Steroid Hormone Biosynthetic Process (GO:0090031): BMP6, MC2R, NR5A2, POMC, WNT4
Amino-acid Betaine Biosynthetic Process (GO:0006578): ACADM, ALDH9A1, BBOX1, SHMT1, SLC25A45, TMLHE
Maintenance of Translational Fidelity (GO:1990145): CDKAL1, GON7, LAGE3, OSGEP, RPS12, RPS23, TP53RK, TPRKB
Positive Regulation of Store-Operated Calcium Channel Activity (GO:1901341): ASPH, CASQ1, CRACR2A, STIM1, STIM2, STIMATE
Positive Regulation of Striated Muscle Cell Apoptotic Process (GO:0010663): ADRB1, ADRB2, CAMK2A, CAMK2D, LTK
Positive Regulation of Synapse Maturation (GO:0090129): ANAPC2, CAMK2B, CDC20, DAB2IP, NEURL1, NEUROD2, NRXN1, RELN
Positive Regulation of Synaptic Plasticity (GO:0031915): ADCY8, ANAPC2, CDC20, CPLX2, DBN1, EPHB2, NEUROD2
Positive Regulation of Synaptic Vesicle Exocytosis (GO:2000302): CACNA1B, NLGN1, PPP3CA, SLC4A8, SYT1
Positive Regulation of Systemic Arterial Blood Pressure (GO:0003084): ACE, AVP, CYP11B2, ENG, SPX
Positive Regulation of Telomere Capping (GO:1904355): HNRNPD, NABP2, RTEL1, TNKS, TNKS2
Positive Regulation of Termination of RNA Polymerase II Transcription (GO:1904595): PPP1CA, PPP1R10, PRR3, SETX, WNK1
Positive Regulation of Toll-Like Receptor 2 Signaling Pathway (GO:0034137): CYBA, F2RL1, MFHAS1, PJA2, TIRAP, TLR1
Positive Regulation of Toll-Like Receptor 3 Signaling Pathway (GO:0034141): F2RL1, PTPN22, TIRAP, TRIM3, WDFY1
Positive Regulation of Toll-Like Receptor 7 Signaling Pathway (GO:0034157): DDX3X, RSAD2, SLC15A4, TASL, TREML4
Regulation of RNA Polymerase II Transcription Preinitiation Complex Assembly (GO:0045898): DR1, DRAP1, HMGB1, PSMC6, THRA, TP53
Positive Regulation of Transcription of Notch Receptor Target (GO:0007221): MAML1, MAML2, MAML3, NOTCH1, NOTCH4, RBPJ
Cellular Response to Nitric Oxide (GO:0071732): AQP1, CDK2, DPEP1, FOXO1, GUCY1B1, KCNC2, MMP3, MTR
Positive Regulation of Translation in Response to Endoplasmic Reticulum Stress (GO:0036493): DDX3X, DNAJC3, EIF4G1, NCK1, NCK2
Positive Regulation of Translation in Response to Stress (GO:0032056): DDX3X, EIF2AK4, EIF4G1, NCK1, NCK2, PRKCH, SLC35A4
Positive Regulation of Odontoblast Differentiation (GO:1901331): BMP2, BMP4, IPO7, LEF1, RPTOR, SERPINE1
Cellular Response to Macrophage Colony-Stimulating Factor Stimulus (GO:0036006): CSF1R, DCSTAMP, FER, IL34, PDE1B, PDE2A
Positive Regulation of Triglyceride Catabolic Process (GO:0010898): AADAC, ABHD5, APOA4, APOA5, APOC2, DAGLB
Positive Regulation of Type 2 Mitophagy (GO:1905091): ATP5IF1, HK2, HUWE1, PINK1, PRKN, TOMM7, VDAC1
Positive Regulation of Ubiquitin Protein Ligase Activity (GO:1904668): CDC14B, CDC20, FZR1, UBE2C, UBE2S
Cellular Response to Hepatocyte Growth Factor Stimulus (GO:0035729): APPL1, APPL2, BCAR1, CRIPTO, HGF, LGMN, NRP1

Collection: GO Biological Process 2026
